# XBP1

Organism: Homo sapiens
Source: miEAA, NPInter mature

microRNAs (31):
hsa-miR-25-3p, hsa-miR-498-5p, hsa-miR-93-3p, hsa-miR-3115, hsa-miR-539-5p, hsa-miR-1244, hsa-miR-522-3p, hsa-miR-761, hsa-miR-873-5p, hsa-miR-3132, hsa-miR-33a-3p, hsa-miR-625-3p, hsa-miR-620, hsa-miR-33b-3p, hsa-miR-6835-3p, hsa-miR-92a-1-5p, hsa-miR-92b-3p, hsa-miR-224-3p, hsa-miR-214-3p, hsa-miR-196b-3p, hsa-miR-587, hsa-miR-32-3p, hsa-miR-196a-3p, hsa-miR-367-3p, hsa-miR-302f,
hsa-miR-4289, hsa-miR-363-3p, hsa-miR-1293, hsa-miR-1225-3p, hsa-miR-3148, hsa-miR-1270
